Phenotype: abnormal sperm migration in female genital tract
Species: Mus musculus
Database: Mouse Genome Informatics, Mammalian Phenotype annotations of single-gene genotypes
Description: any anomaly in the ability of ejaculated sperm to migrate through the female genital tract to reach the oocyte in the oviduct; during their transit in the female tract, sperm encounter different environments with various mechanical and biochemical properties; to complete the journey, each sperm has to swim in a highly viscous medium in the cervix, avoid immunological detection in the uterus, cross the uterotubal junction, and ascend into the oviduct isthmus to ultimately reach the site of fertilization, the ampullary region of the oviduct
Identifier: MP:0031011
Synonyms: abnormal sperm migration through the female reproductive tract
Parent terms: is a abnormal cell migration; is a abnormal sperm physiology
Child terms with annotated genes: impaired sperm migration in female genital tract (25)

Genes whose perturbation gives this phenotype (1):
- Catsperz (cation channel sperm associated auxiliary subunit zeta): Catsperz<tm1(KOMP)Mbp>/Catsperz<tm1(KOMP)Mbp> PMID:28226241

Further genes annotated to more specific terms (25):
Ace, Acrbp, Adam1a, Adam2, Calr3, Cftr, Enkur, Foxi1, Igh, Ly6k, Lypd4, Nectin2, Nicol1, Ovch2, Pdilt, Pgap1, Pmis2, Prss37, Prss55, Prss59, Ros1, Slc22a14, Spem2, Tex101, Tmprss12
